argininosuccinic aciduria
Homo sapiens, Harmonizome dataset DISEASES Text-mining Gene-Disease Association Evidence Scores

An amino acid metabolic disorder that involves the accumulation of argininosuccinic acid (ASA) in the blood and urine. (Human Disease Ontology, DOID_14755)

Set type: disease
Association: gene-disease associations from automated text-mining of biomedical literature
Measurement: association by text-mining

Genes (28):
ASL, OTC, NAGS, MID1, ASS1, PEX2, HMGCL, MYO5A, SLC25A13, ATP1A2, MMD, PEPD, ASPA, GAN, GNE, RPS19, ARG1, ADSL, BBS2, HPX, MDH2, MDH1, GHR, APOC3, PTER,
ATP7A, DLL1, LPL
